# CORL24

Organism: Homo sapiens
Source: Harmonizome dataset CCLE Cell Line Gene CNV Profiles
Set type: cell line
Association: gene-cell line associations by copy number variation of gene across cell lines
Measurement: copy number variation by microarray

disease: carcinoma, small cell (Cell Line Ontology, CLO_0002588)

High copy number (399):
PARD6A, SF3A3, CARMIL2, AGO3, AGO1, TEKT2, COL8A2, ACD, PAX5, ADPRS, HDAC1, FAM167B, CCDC28B, DCDC2B, EIF3I, TMEM234, IQCC, LCK, MTMR9LP, FAM229A, MARCKSL1, TSSK3, BSDC1, TXLNA, TMEM39B,
KPNA6, PTP4A2, MIR4254, PEF1, KHDRBS1, ADGRB2, COL16A1, TINAGL1, HCRTR1, C1orf216, CLSPN, NCDN, TFAP2E, PSMB2, AGO4, KIAA0319L, RSPO1, GNL2, YRDC, C1orf122, MANEAL, MTF1, CTCF, POU3F1, DNALI1,
MIR3659, FHL3, UTP11, TRIM62, PHC2, ZNF362, MIR3605, ZSCAN20, AK2, CSMD2-AS1, GJA4, NHSL3, GJB3, HMGB4, AZIN2, GJB4, GJB5, YARS1, ZBTB8B, HPCA, TMEM54, TSLIG1, SYNC, RBBP4, FNDC5,
S100PBP, ZBTB8A, RNF19B, SPOCD1, RIMKLA, PPCS, ZMYND12, FOXJ3, GUCA2B, GUCA2A, ZMYM1, RPS15AP10, CCDC17, NASP, TMEM69, GPBP1L1, MUTYH, HPDL, TOE1, PRDX1, MMACHC, CCDC163, HECTD3, UROD, ZSWIM5,
LINC01343, TMEM53, MIR5584, KIF2C, RPS8, SNORD38B, SNORD38A, BEST4, SNORD55, SNORD46, DYNLT4, BTBD19, PLK3, PTCH2, ARMH1, KLHL27, PCNX2, EIF2B3, INPP5B, CDCA8, AIRIM, EPHA10, SNIP1, SMIM12, DLGAP3,
LOC653160, SFPQ, TMEM35B, ZMYM6, C1orf94, ZMYM4, EDN2, HIVEP3, CMTM2, CMTM3, CKLF-CMTM1, CMTM1, CKLF, CMTM4, AKR1A1, LINC01144, TESK2, DMAP1, KLF17, ERI3, RNF220, C1orf210, MAST2, B4GALT2, CCDC24,
ATP6V0B, DPH2, IPO13, ARTN, TMEM208, FBXL9P, FBXL8, NOL3, HSF4, MATCAP1, EXOC3L1, B3GNT9, E2F4, ELMO3, TRADD, MIR328, PHAF1, SLC9A5, FHOD1, PLEKHG4, CSMD2, TMEM125, SLC6A9, HYI, PTPRF,
CIAO2B, CES3, CES4A, CES2, CA7, RRAD, PDP2, CDH16, CBFB, CFAP57, AGRP, RIPOR1, PPIH, CCDC30, YBX1, ZNF691, LOC100129924, CLDN19, C1orf50, P3H1, ERMAP, SVBP, SLC2A1-DT, HSD11B2, MIR30C1,
MIR30E, TPPP3, ZDHHC1, KCTD19, MED8, SZT2, CFAP144, EBNA1BP2, KDM4A, KDM4A-AS1, ST3GAL3, ELOVL1, CDC20, NAE1, SLC2A1, ATP6V0D1, SCMH1, NDUFS5, AKIRIN1, RRAGC, MYCBP, SLFNL1-AS1, KCNQ4, NFYC-AS1, SLFNL1,
CTPS1, CITED4, LRRC36, MPL, TIE1, TERB1, GJA9-MYCBP, RHBDL2, GJA9, MACF1, NFYC, RIMS3, DYNC1LI2, ZNF684, BMP8A, ZFP69B, SMAP2, EXO5, ZFP69, PABPC4, SNORA55, PPIEL, TMCO2, ZMPSTE24, COL9A2,
PPT1, HEYL, NT5C1A, OR52E8, HPCAL4, RLF, CAP1, MFSD2A, BMP8B, OXCT2, PPIE, TRIT1, MAP7D1, TRAPPC3, TRMT10C, PCNP, LINC00882, MYCL, ZBTB11-AS1, ZBTB11, RPL24, LNP1, CCDC54, PDCL3P4, CSF3R,
CDC50CP, CEP97, NXPE3, COL8A1, TMEM132D, TOMM70, ARB2BP, IMPG2, SENP7, NFKBIZ, LOC152225, EVA1B, MNMIP1, STK40, NIT2, TMEM45A, ALCAM, MIR3921, ZPLD1, LSM10, MRPS15, MIR4255, TBC1D23, THRAP3, GTPBP8,
ABI3BP, DUBR, CBLB, ZNF14, OSCP1, GRIK3, SIDT1, MIR4446, SPICE1, CFAP44-AS1, CFAP44, RMP64, CIP2A, NECTIN3, NECTIN3-AS1, ZC3H12A, MIR5581, MEAF6, CMSS1, FILIP1L, MIR4476, LITATS1, RETNLB, TRAT1, OR5H14,
OR5AC2, OR5H1, OR5H15, GABRR3, DRD3, ZNF80, QTRT2, ZBED2, HHLA2, MYH15, PLCXD2, LINC00635, CD96, LINC01205, DPPA4, IFT57, NAA50, USF3, MIR567, C3orf52, GCSAM, CD200R1L, CD200R1, OR5H6, TAGLN3,
TMPRSS7, ABHD10, ATP6V1A, PHLDB2, SLC9C1, SLC35A5, GUCA1C, OR5K1, CLDND1, GPR15, OR5K2, ARL6, CPOX, MIR568, TIGIT, ST3GAL6-AS1, LINC00636, DZIP3, ZDHHC23, CCDC191, LINC00488, C3orf85, DPPA2, CD47, BOC,
BTLA, CD200, OR5K4, CCDC80, OR5H2, RIOX2, OR5K3, CRYBG3, EBLN3P, BBX, ATG3, ST3GAL6, MIR4540, GRAMD1C, MIR4475, RSL24D1, DCBLD2, MIR628, ACO1, PIGB, CCPG1, LOC729737, RAB27A, DNAAF4-CCPG1

Low copy number (766):
FGB, NTHL1, AFM, NHERF2, WWP2, ACOT12, ZNF883, TRPM1, TSC2, VBP1, ADD1, GUCY1A1, FTO, PREX1, ARSB, BCL7C, MIR762, FBXL19-AS1, CTF1, STX1B, HSD3B7, ORAI3, MIR4519, SETD1A, FBXL19,
STX4, CLUHP3, ZNF668, ZNF646, AHSP, COX6A2, YBX3P1, ZNF843, PYDC1, VKORC1, PRSS53, ZNF629, ITGAD, ITGAX, ARMC5, SLC5A2, TGFB1I1, TRIM72, PYCARD, BCKDK, ZNF764, DCTPP1, ZNF771, FUS, LOC100862671,
SRCAP, FBRS, SNORA30, LOC730183, ITGAM, RUSF1, KAT8, PRSS8, PRSS36, ZNF267, SEPHS2, MIR4518, ZNF747, MYL11, SEPTIN1, TBC1D10B, ZNF785, ZNF689, ZNF688, ZNF48, LOC613037, GDPD3, MAPK3, CFAP119, PHKG2,
RNF40, KRABD5, UNC5C, LINC01502, PAEP, LCN1, OBP2A, CD2BP2, LCN9, SOHLH1, ZNF768, ITGAL, CORO1A, ENTR1, PMPCA, SEC16A, C9orf163, INPP5E, YPEL3, FIMP1, ALDOA, TLCD3B, TBX6, PPP4C, TMEM250,
PRR14, CD19, NFATC2IP, MIR4517, RABEP2, SPNS1, LAT, SH2B1, LOC100289092, ATP2A1, UBAC1, MYMK, GLT6D1, MIR4721, ATXN2L, TUFM, PRRT2, C16orf54, ZG16, KIF22, MAZ, PAGR1, CDIPT, CDIPTOSP, MVP,
SEZ6L2, ASPHD1, TMEM219, KCTD13, RRN3P2, SMG1P5, PTGDS, LCN12, LCNL1, FAM163B, CLIC3, DPP7, C8G, PAXX, SNORA17B, LCN8, SNORA17A, LOC100128593, LCN10, DIPK1B, LCN6, SNHG7, LCN15, CCDC183-AS1, TMEM141,
CCDC183, BRD3OS, CAMSAP1, KCNT1, RPL7A, SNORD36C, SNORD36B, ADAMTS13, SNORD24, REXO4, STKLD1, SLC2A6, SNORD36A, MED22, SURF1, SURF6, CACFD1, SURF2, SURF4, GTF3C4, TTF1, MIR4674, OBP2B, GBGT1, MIR126,
AGPAT2, EGFL7, MIR3689B, FCN1, FCN2, MIR3689D1, MIR3689A, MIR3689F, MIR3689D2, MIR3689E, MIR3689C, QPRT, PPP1R26-AS1, SPN, HIRIP3, MIR3180-4, PDILT, SNORA47, ZBED3, CRHBP, AGGF1, S100Z, ZMYND19, LOC401557, TRAF2,
RABL6, PHPT1, EDF1, AJM1, MAMDC4, MIR4292, MIR4479, FBXW5, GRIN1, MIR3621, LRRC26, LYRM1, LINC02908, UAP1L1, FUT7, ABCA2, SAPCD2, ENTPD2, MAN1B1-DT, NPDC1, MAN1B1, NCRUPAR, F2R, AJAP1, HAPSTR1,
CRYM, ANKS4B, ABCA15P, LDAF1, ZP2, OTP, DDX31, BARHL1, RALGDS, MED27, F2RL2, ATF7IP2, ERCC4, DPH7, C16orf82, MIR602, EHMT1, PPP1R26, SLC7A5P1, MOSMO, UMOD, VWA3A, UQCRC2, RRN3, NELFB,
NRARP, RNF224, TMEM203, RNF208, STPG3-AS1, ANAPC2, CIMIP2A, NDOR1, SSNA1, CYSRT1, STPG3, SLC34A3, TPRN, TUBB4B, PLPP7, QRFP, SNORD62A, PRRC2B, SNORD62B, SV2C, UCK1, POMT1, BCAR4, APOBR, CLN3,
IL27, IL21R-AS1, NUPR1, FLJ21408, ARRDC1, ARRDC1-AS1, ADAMTSL2, COQ7, ITPRIPL2, HBS1L, TMC7, CLEC19A, VPS35L, GDE1, CCP110, TMC5, DCUN1D3, LOC81691, ACSM3, ERI2, THUMPD1, LOC554206, SBK1, RRN3P1, RNU6ATAC,
DEXI, MIR484, BFAR, MIR193B, MIR365A, WDR41, DNAH3, MPV17L, COG7, CFAP77, SPACA9, SETX, GTF3C5, CELP, NUBP1, TVP23A, NACC2, EMP2, ODF2, CERCAM, RSL1D1, MRPL41, MIR4718, PTGES2, PTGES2-DT,
SLC25A25-AS1, BBLN, TNFRSF17, ZBED3-AS1, MIR4669, MRPS2, PIERCE1, GP2, PDZD9, OR1L8, OR1N2, OR1J1, OR1N1, OR1J4, OR1J2, OR1L4, OR1L3, OR1L1, ARL6IP1, SLC27A4, TRUB2, COQ4, URM1, MIR219A2, SWI5,
MIR219B, GOLGA2, AIF1L, SGF29, SULT1A2, ZC3H7A, SMG1, DBH, FAM78A, SYT17, ACSM1, LCMT1-AS2, ZKSCAN2, KNOP1, OLFM1, TMEM186, MIR600, MIR600HG, GPR21, MARF1, STRBP, MRTFB, TBCA, CRB2, MIR601,
LHX2, NOXA1, NSMF, ENTPD8, RBBP6, ZBTB6, ZBTB26, SNORD90, MORN5, NDUFA8, EARS2, GGA2, NTNG2, SCNN1G, SCAMP1, GFI1B, HS3ST2, GAPVD1, GSPT1, GLE1, SLC25A25, NAIF1, XPO6, EEIG1, PIP5KL1,
DPM2, DOC2A, INO80E, OR1K1, OR5C1, OR1Q1, OR1B1, OR1L6, LHX6, TSC1, RPS15A, KDM8, CIZ1, MIR199B, MIR3154, FIBCD1, LITAF, PTGS1, MRRF, RBM18, ST6GALNAC4, ST6GALNAC6, CHP2, SOCS1, PRM1,
PRM3, PRM2, TNP2, SARDH, NSMCE1, ACSM5, AQP8, LCMT1, RXRA, BRD3, F2RL1, WDR5, GPRC5B, TNRC6A, SLC5A11, METTL22, PLA2G10, TMEM114, ZER1, PDCL, RC3H2, CEP20, CACNG3, ABO, UBFD1,
AK8, CEL, CIITA, TEKT5, IGSF6, HSPA5, RABEPK, GABRA6, WDR38, RPL35, CDR2, GOLGA1, ARPC5L, EEF2K, ADGRD2, NR5A1, C9orf78, C5orf58, CCNG1, NUDCD2, OLFML2A, LINC02907, MIR378E, NUP214, DNM1,
CDK9, MIR2861, MIR3960, FPGS, SH2D3C, CFAP157, PTRH1, STXBP1, TTC16, MIR3911, TOR2A, ACSM2A, MIR4672, AK1, GTF3C1, RMI2, IL21R, DNLZ, CARD9, RNF151, NPW, SYNGR3, ZNF598, SNORA78, SNORA10,
SNHG9, SNORA64, RPS2, NRON, RPL3L, MSRB1, NDUFB10, PARN, LOC100129034, ZDHHC12, LOC100506100, DOLK, SH3GLB2, PKN3, LRRC8A, PHYHD1, SPOUT1, ENDOG, TBC1D13, MIR4478, MIR4673, SCNN1B, NDUFAB1, GBE1, LHFPL2,
ZBTB43, ZBTB34, ANGPTL2, RARS1, FBLL1, MIR103A1, MIR103B1, PANK3, LCN2, POLR3E, MEGF9, CDK5RAP2, TAOK2, PNPLA7, MIR181A2, MIR181B2, MIR181A2HG, NTMT1, ASB6, TOR1A, TOR1B, PTGES, HMMR, AMBP, ENG,
RPL12, SNORA65, ZNF79, TXNDC11, CLEC16A, GFER, ATP6V1G1, TMEM268, GPSM1, DKFZP434A062, ARHGAP17, ERN2, ACSM2B, LINC00963, SPDL1, KIF12, FAHD1, MEIOB, HS3ST6, USP7, MIR455, RRN3P3, RABGAP1, C9orf50, GGTA1P,
PMM2, DYNC2I2, SPTAN1, SET, LINC02913, IER5L, KYAT1, NUP188, USP31, PALB2, MIR3912, METTL9, SNN, EXOSC2, CPPED1, MAPKAP1, NOXO1, TBL3, LOC100288842, PSMD5, SCAI, LINC01366, FOXI1, SNAPC4, RAPGEF1,
MAT2B, MIR218-2, ZCCHC9, SLC2A8, LRSAM1, NEK6, MIR3177, PLK1, DCTN5, GPR107, TNFSF15, HDHD3, ALAD, POLE3, LINC00254, HAGH, BSPRY, C9orf43, NIBAN2, CRAT, DOLPP1, MIGA2, PPP6C, SLC24A5, CTXN2,
MYEF2, NCS1, NPM1, FGF18, GCNT4, LHX3, NUBP2, IGFALS, SPSB3, LOC100272217, PRDM12, PSMB7, ENC1, GABRA1, HEXB, FBXW2, NR6A1, CUTALP, NPIPB5, SMG1P1, ANKRA2, UTP15, BTF3, KCNMB1, PRRX2,
PBX3, ASS1, GARNL3, TNFSF8, EID1, SULT1A1, PHF19, NTAN1, FAM151B, LOC100505478, FOXD1, TMEM174, C5, MTRNR2L2, DHFR, GRID2, SLC31A2, JPT2, FKBP15, PRPF4, RNF183, CDC26, RGS3, WDR31, IQCK,
AP3B1, DMGDH, BHMT2, BHMT, MIR5003, TTLL11, SLC27A2, PTPA, DUT, TLX3, LOC283710, KLF13, RALGPS1, LRRC37A5P, GNG10, UGCG, MIR4668, SHOC1, SUSD1, SPATA31J1, GABRG2, NSA2, GFM2, LINC00474, FGF7,
MIR147A, DTWD1, LCP2, TOR4A, BRINP1, MIR4804, CEP152, TMEM171, TRAF1, ANKRD34B, CMYA5, TENT2, LOC644936, SPZ1, TRIM32, BMERB1, USP20, CNTRL, MIR585, MIR4803, MIR4516, SNORD60, E4F1, MIR3677, BRICD5,
MIR4717, DNASE1L2, ECI1, PGP, RNPS1, RAB26, MIR940, MIR3180-5, MLST8, QSOX2, SNORA70C, CARTPT, SLC31A1, FAM225A, GSN, SLC46A2, ABAT, TLR4, LTC4S, MIR1229, MGAT4B, MAML1, CANX, JMY, ZNF618,
EME2, NME3, MRPS34, FUBP3, FLJ42627, LOC652276, GREM1, SCG5, FAM169A, GABRP, MVB12B, SECISBP2L, TBC1D9B, ARHGAP11A, MAPK9, RHOV
